Organism: Escherichia coli K-12
Source: Gene Ontology annotations
Aspect: biological process
Evidence codes: TAS traceable author statement

Genes annotated directly (1):
- recA: involved in, TAS PMID:10585965

GO term: homologous recombination
A DNA recombination process that results in the exchange of an equal amount of genetic material between highly homologous DNA molecules.
Identifier: GO:0035825
Synonyms: interchromosomal DNA recombination; interstrand DNA recombination
Parent terms: is a DNA recombination
